Organism: Homo sapiens
Source: GenCC gene-disease validity submissions

Genes (1):
- COL2A1 (collagen type II alpha 1 chain): limited (autosomal dominant, Labcorp Genetics (formerly Invitae)) PMID:132450 PMID:9800905

Disease: multiple epiphyseal dysplasia, Beighton type
Identifier: MONDO:0007562
